cerebral degeneration
Homo sapiens, Harmonizome dataset DISEASES Text-mining Gene-Disease Association Evidence Scores

Set type: disease
Association: gene-disease associations from automated text-mining of biomedical literature
Measurement: association by text-mining

Genes (1066):
NOTCH3 ARSA NOTCH4 HEXA GALC ASPA ABCD1 HEXB PLP1 GLB1 L1CAM SLC25A17 ABCD2 POLG BCHE GM2A ARSH GFAP PLA2G6 ABCD3 HEXD LMNB1 PSAP SNCB GJC2
HYDIN ETFA MLC1 CTSA ELOVL1 HSD17B4 TREX1 SLC27A2 PEX1 CRYAB ADAMTS2 NAGA MAPT ACSBG1 FA2H APOE SNCA GBA1 POLR3A ABCD4 ACOX1 ACHE MBP HEPACAM SNCAIP
IGKV1-17 SYP ARSD LRRK2 SNCG PEX6 GNPAT ARSB GALNS PEX13 EIF2B2 PEX2 TH CAT CHAT NOTCH1 ARSL AQP4 KIF11 IDS POLR3B CRLF1 SPAG6 GAA POMC
POLD1 NRCAM BCS1L NAPA SNPH PTK2B AFP AIF1 CCDC85C NDUFB11 AQP1 ST14 FOXC1 RFX4 EIF2B5 PEX12 DARS2 PEX3 DES FKTN COL4A1 NF1 NEU1 M6PR CFAP90
PEX26 PEX5 GAN ENO2 MAG SKAP2 KIAA0586 CNTN6 SUMF1 UBC REN ALB UBB TPPP RPS27A PSEN1 LRG1 SURF1 DPCD POMT2 CBS NES CEP120 ACSBG2 POMT1
CSF1R COLQ PEX10 RBPJ SLC17A5 NGF GRN NPPA SMUG1 RFX3 SGSH CFAP52 PANK2 PHYH FGFR2 RICTOR ATP13A2 DNAH8 JAG1 C11orf58 PANK1 EIF2B1 BCAP31 SOX10 PIPOX
CALB1 IFT56 SCP2 VANGL2 TWNK MAL HCRT PIK3R2 PSEN2 PLXNB3 FABP3 TGFB1 PRKN MNS1 AGBL4 CNP PTGDS NME7 CHMP2B TTLL6 ACAA1 ASRGL1 SPEF2 MARK3 SLC18A2
PRNP NALCN GAL3ST1 AARS2 HSPA4 SDHAF1 TARDBP FTL AIMP1 NAGLU HYCC1 MTOR PRB3 SPAG16 CCDC85A KCNMB2 GCDH AVP AGAP3 PLAT LAMA2 IDUA PVALB IFT46 SATB2
FTH1 NFIX SOD2 GPM6B AMN1 DGUOK PTER TTLL1 NDUFV1 OLIG2 AK7 UGCG GUSB PLA2G1B PEX14 BDNF PAFAH1B1 DEFB127 CHRNA4 RINL PLG MTR MARCHF3 MBOAT7 STS
NFIA FOXJ1 SACS HLX POFUT1 YWHAQ TTR RAB9B POMGNT1 MESP2 NPY DLL3 NPC1 SFMBT1 MAP9 TRIM9 UNC80 HGFAC NTF3 SHD IFT122 IFT88 FN1 ACAA2 C9orf72
KLK6 SLC25A16 OSTM1 ARFGEF2 S100B PLLP CASP3 GML EIF2B3 HAO2 IGF1 CHIT1 BRD4 FOSB SCAND2P NPS CYP4F2 AKAP5 LIAS SLC27A4 FGFR3 MANBA ULK4 IL1RAPL2 SRPK3
CTSD ALDOA CALB2 NCAN MS4A6A DBI CD34 MYO18A COX10 HAO1 PLAC1 UBL4A FKRP PTPRZ1 SRGAP3 NPFFR2 SPAG17 NXF3 SCO2 NME5 GNRH1 STK36 SYNC FUS SDHC
ADCK2 ABCA4 CYREN ATXN1L CD4 CELSR2 MAOA NR0B1 PRKAR2A PAFAH1B3 RBFOX3 SCLT1 SDF2 AKT3 CPT2 MYH10 YY1 PACRG PKD1L1 TIMM8A PCDH18 PLK2 CDH2 ACE APP
CLU E2F5 INTS5 CACNB3 EXO1 PMVK RXYLT1 PDZD4 SLC6A5 PIK3CG IFT172 LAMC3 MPV17 CA2 PORCN TMEM106B TF MCOLN1 ETV2 PDE4D CRPPA MGAT2 ZRANB2 TRIM3 IRF6
SEC24D TMEM67 PAFAH1B2 CCDC28B BOLA3 F8 DAG1 KCNA3 SLC16A2 TRIM37 MAN1B1 FARS2 TYROBP NONO AP1S2 TGFB2 PTP4A2 GJB6 MTHFR ADD3 EHHADH GLA LIG3 EXOC5 IL1B
ZCWPW1 SLC1A6 CEP164 TNF PRRC2A GLDC HTRA1 SSR4 SEPTIN5 GBE1 QKI GSTA1 TMLHE KIF3A LAMP2 MAP2 CD68 SNAP23 CEBPZ GJB1 ATP8A2 OXSM ECRG4 FGF2 CCDC85B
AJUBA SEPTIN8 KCNJ13 RPH3A DNAAF1 CYP2D6 MGRN1 MYO9A IGF2R CD79A ACP2 COASY CCDC88C NMT1 PKD2 PACS1 MAOB NR3C2 DOLK NFIC GPR65 LAMP1 TSPO MGAT4C FOXP2
KLF4 GAD2 ACO2 ALPP CST3 ENGASE ADO GMPPB MGAM DLL1 GAPDH MS4A4E COPS2 CA4 C2CD4A MMP9 FLNA BICC1 NPFF GSTA3 OFD1 GSTA2 F2 PKD1 GSTA4
SDHA COL4A2 SNRPE UBQLN2 PRDX6 BARX1 KCNJ10 MPI PNPLA2 ALPG ALPL F3 TWSG1 PPP1R12A MPEG1 ATP1A2 OR10K1 AKT1 MAP1B GPX1 NOTCH2 SLC41A1 SMPD1 ALLC SOAT1
NPTX2 NOTCH2NLA NXF5 JAG2 PRDM9 MAP3K4 PTEN ALDOB ATG10 PKLR ERCC6L CRP CHCHD4 GDNF GLTP WLS RAB3A ADA RAB5B DMBX1 DBH SNX10 VLDLR ANK1 FRRS1L
CSNK1D SST SEBOX AVPR2 CYP2D7 SYN1 AGGF1 PEX7 GJA3 GFM1 INS GPX5 ABCA8 ZNF202 CTC1 GPX4 LGALS7 TSC2 G6PD AAMP GPC4 COX15 GLRB ENC1 SHH
MAPK14 PICALM MYO5A MKRN3 PSMC1 VAMP2 PARP9 DBN1 SNX1 HSH2D ASPSCR1 SCRT1 DGKQ MSI2 OR2Y1 HTRA2 PDGFRB BCAN POLL MEGF11 SLCO6A1 NPC2 PDHB AHSG EIF3E
PRICKLE2 CCL3 ADAMTSL2 CP SLC6A3 LYZ RARS2 FRY TP53 NGFR SOX3 SRGAP2 SUFU CHRFAM7A MID1 RNF19A MSX2 IGFBP3 HDAC6 DYNC2H1 UBE2S SLC75A1 MRS2 MAP3K10 F5
GLMN MOG ETFB PRL NR2E1 ACTB PKM SOX2 SLC27A5 SLC17A3 PRAMEF9 VIT ATCAY GLRA1 FXYD5 GBA2 YWHAB GCNT4 APTX GCNT1 AGA NEU2 DYM CKAP5 VAC14
PC DPAGT1 GCNT2 RND3 ASAH1 ADRA1D PYY VIP EPHA1 TFEB NXF2B NXF2 AGL ATP10A NPAS4 PSMA7 MSI1 NR2C2 TCIRG1 KLK8 MLX KCNA5 HOXB4 MRPL49 MFSD8
BDKRB2 SLC7A11 HPN ATP6V0A1 TJP1 ABCB6 CYP21A2 GABRA3 RABAC1 PEX16 CRYAA NIPA1 GRM3 TIMP4 APOD SAR1B PXT1 DARS1 INCENP AGXT PRAMEF20 EFS POLG2 BDH1 SORD
ABCG4 HMGCS1 MSX1 HEY1 DECR1 ELOVL5 SYNM PPIF PDCD10 MAP3K13 ADORA2A EXTL3 SLC9A7 MBTPS1 GK GAMT RASGRF1 TYMP IL10 AMBP BFSP2 MRI1 RRM2B MAP3K12 UBR5
NLGN3 ACSS2 TSPAN7 CNTF ASMT GCH1 CLN3 ABCA7 NEFH ALDH3A2 SNAP25 MALL BIN1 XRCC6 RELN OLIG1 PMP22 EDNRB CHRM1 AKR1B1 TNC GCLM SLC9A6 SLC1A2 NDUFB9
VIM ASL CLCN7 IDH2 COL4A5 FLOT2 PLA2G10 SLC9A1 RAB27A DNM2 PTPN13 SIL1 PCYT1A NAA10 TTPA CLDN11 GABRB3 ALDH5A1 NRTN PNPLA6 NDN FOLH1 POU3F4 RASA1 CTDP1
SEMA6A ELN MVK CDIPT PLA2G2A CCDC62 CHPF MVD CASP6 GFER HMGCS2 TCHH CLN5 DNAJB1 LDHB TAL2 AQP11 BTK AZGP1 TTL IDH3G EN1 KIF27 STIP1 CYS1
SRRM2 PTTG1 GLI3 BRCA1 B3GLCT ESRRG CIC OR10K2 SPR MAPRE1 CUTA CORT CRB1 FANCC PAF1 TMEM216 FDPS FAM120A FBN1 SREBF2 PANX1 WTIP GNE BOK TNPO1
PARD3 S1PR3 PURA LHX4 PATJ CES1 PRDX1 TET1 ARVCF PPT1 NPR2 SERPINB3 SCN1A SREBF1 GRP NEFL GANC CETN2 PDE1A CASP14 CC2D2A NDUFB8 TAT SMPD2 LUM
TMEM245 CDC42 B4GALT6 DNAH9 OR5K1 MFN2 RPS19 GNS FUCA2 KRIT1 BMP6 AGTR1 SUCLA2 OTX2 MYO7A ICAM3 TMEM54 AFDN RER1 ADD1 FZD3 EBP MDH2 SOX18 F2RL1
PTS NEU3 GAD1 PCM1 EDN1 GAP43 TAGLN AKR1D1 BBS2 SMARCA2 ALDH1L1 ABCA2 MCM5 WASL LGALS4 NF2 TGFB3 CSK SCD ACAN CEBPD ABHD14A PRIMA1 PTH ARHGAP4
ALDH7A1 NCR3 HYAL1 DLD B4GALNT1 FANCL PPARA ACADVL AQP5 CNTN2 LIN7A FDX1 SLC25A3 SOCS2 IMPACT AMACR FOXQ1 COL2A1 FSCN1 NR1I2 TOR1A DSCAM HSPD1 PGK1 MKS1
HEYL FANCD2 FUBP1 PALS1 SUMF2 LDHC FLVCR2 MARCHF7 IDH1 HADHA DCX MYL11 HMGCR GEN1 GLS JAM3 CDON TBR1 BSND EIF4G1 RAB23 CD1D BCKDHB SZRD1 CLSTN1
CA13 PTPN1 GLE1 SAMD9 SLC6A19 HSD3B1 ERP29 SLC6A7 AQP3 F7 ZP2 RXFP2 SLC6A4 KRT31 ADH5 ARHGEF7 HCCS MAP1LC3B VCP SPAM1 CDC20 CACNA1A CHRD GJC3 GRB2
SPHK1 FKBP4 WWOX HAP1 UBE2K MRC1 ATF4 SLC6A11 COMT USP18 CRX ST8SIA4 FOSL1 CASS4 GHR PITX2 ERAS SMG1 HBD MCHR1 DST FGF8 HESX1 SEMA3A PIK3CA
LDHAL6A NPHP3 CELSR3 MC2R PEX19 ACLY GLRX5 PLA2G4A ARL6 GAL NOS2 IHH BMP4 AQP2 NME3 TIA1 ERCC6 PHEX ITGAX MAP4 GRK2 MAN2B1 SELENOW CA1 CPVL
PAX6 NFE2L2 PAK4 SDHAF2 TPP1 AOC2 ARHGEF12 DICER1 MAP1A LOXL2 PGRMC1 GSR HEY2 PARVA UCP2 NR0B2 IL6 DUSP3 KRT84 DNAAF4 COA8 CITED2 SPAG9 STX4 GLUL
HTT DRD2 SHOC2 MYL12B MPZ MX2 THBS2 STX6 SLC25A20 ASPH MUC5B EEF1A1P6 APOC3 MMP11 PSMD9 MCF2 PAX2 UCHL3 GLI2 DLG5 CCK CALD1 ANK3 C19orf12 DAO
ST13 FOXC2 DHX9 FGF1 DSP LATS1 TEF AQP7 KRT14 EDN3 CSPG4 CXCL1 FMN1 GCSH ALX4 MOBP ACSL1 FDFT1 MPIG6B HSPA8 POLB AQP8 MATK JUN PTPRN
METTL13 XBP1 TAC1 CCL21 GALT PLOD1 DVL2 PLCB1 LAX1 RRBP1 TRPA1 LTA SLC2A1 BSN ZYX PINK1
